# proximal/distal pattern formation

Organism: Mus musculus
Source: Gene Ontology annotations
Aspect: biological process
Evidence codes: IBA biological aspect of ancestor; IEA electronic annotation; IGI genetic interaction; IMP mutant phenotype

The regionalization process in which specific areas of cell differentiation are determined along a proximal/distal axis. The proximal/distal axis is defined by a line that runs from main body (proximal end) of an organism outward (distal end).

Genes annotated directly (28):
- Aldh1a2 (aldehyde dehydrogenase family 1, subfamily A2): acts upstream of or within, IMP PMID:14623241; IMP (occurs in forelimb bud) PMID:15069081
- Apc (APC, WNT signaling pathway regulator): acts upstream of or within, IMP (occurs in embryo) PMID:16887818
- Chsy1 (chondroitin sulfate synthase 1): acts upstream of or within, IMP (occurs in hand) PMID:22280990; IMP (occurs in foot) PMID:22280990
- Ctnnb1 (catenin beta 1): acts upstream of or within, IMP PMID:12885771
- Cyp26b1 (cytochrome P450, family 26, subfamily b, polypeptide 1): acts upstream of or within, IMP (occurs in limb) PMID:15030763
- Dll1 (delta like canonical Notch ligand 1): involved in, IMP PMID:22529374
- Dlx1 (distal-less homeobox 1): acts upstream of or within, IGI with Dlx2 (occurs in 1st branchial arch) PMID:9187081; IGI with Dlx2 (occurs in 2nd branchial arch) PMID:9187081; IMP (occurs in 1st branchial arch) PMID:9187081; IMP (occurs in 2nd branchial arch) PMID:9187081
- Dlx2 (distal-less homeobox 2): acts upstream of or within, IGI with Dlx1 (occurs in 1st branchial arch) PMID:9187081; IGI with Dlx1 (occurs in 2nd branchial arch) PMID:9187081; IMP (occurs in 1st branchial arch) PMID:9187081; IMP (occurs in 2nd branchial arch) PMID:9187081
- En1 (engrailed 1): acts upstream of or within, IMP (occurs in limb) PMID:8684466; IMP (occurs in handplate apical ectodermal ridge) PMID:9362463
- Gli1 (GLI-Kruppel family member GLI1): acts upstream of or within, IGI with Gli2 (occurs in eye) PMID:16342201 | involved in, IEA
- Gli2 (GLI-Kruppel family member GLI2): acts upstream of or within, IGI with Gli1 (occurs in eye) PMID:16342201; IGI with Gli3 (occurs in eye) PMID:16342201 | involved in, IEA
- Gli3 (GLI-Kruppel family member GLI3): acts upstream of or within, IGI with Gli2 (occurs in eye) PMID:16342201; IMP (occurs in eye) PMID:16342201 | involved in, IEA
- Grem1 (gremlin 1, DAN family BMP antagonist): acts upstream of or within, IMP (occurs in limb) PMID:12808456
- Hoxa10 (homeobox A10): acts upstream of or within, IGI with Hoxc10 (occurs in forelimb) PMID:12869760; IGI with Hoxc10 (occurs in hindlimb) PMID:12869760; IGI with Hoxd10 (occurs in forelimb) PMID:12869760; IGI with Hoxd10 (occurs in hindlimb) PMID:12869760
- Hoxa11 (homeobox A11): acts upstream of or within, IGI with Hoxc11 (occurs in forelimb) PMID:12869760; IGI with Hoxc11 (occurs in hindlimb) PMID:12869760; IGI with Hoxd11 (occurs in forelimb) PMID:12869760; IGI with Hoxd11 (occurs in hindlimb) PMID:12869760 | involved in, IEA
- Hoxa9 (homeobox A9): acts upstream of or within, IGI with Hoxd9 (occurs in limb) PMID:8625797 | involved in, IBA
- Hoxb9 (homeobox B9): involved in, IBA
- Hoxc10 (homeobox C10): acts upstream of or within, IGI with Hoxa10 (occurs in forelimb) PMID:12869760; IGI with Hoxa10 (occurs in hindlimb) PMID:12869760; IGI with Hoxd10 (occurs in forelimb) PMID:12869760; IGI with Hoxd10 (occurs in hindlimb) PMID:12869760
- Hoxc11 (homeobox C11): acts upstream of or within, IGI with Hoxa11 (occurs in forelimb) PMID:12869760; IGI with Hoxa11 (occurs in hindlimb) PMID:12869760; IGI with Hoxd11 (occurs in forelimb) PMID:12869760; IGI with Hoxd11 (occurs in hindlimb) PMID:12869760 | involved in, IEA
- Hoxc9 (homeobox C9): involved in, IBA
- Hoxd10 (homeobox D10): acts upstream of or within, IGI with Hoxa10 (occurs in forelimb) PMID:12869760; IGI with Hoxa10 (occurs in hindlimb) PMID:12869760; IGI with Hoxc10 (occurs in forelimb) PMID:12869760; IGI with Hoxc10 (occurs in hindlimb) PMID:12869760
- Hoxd11 (homeobox D11): acts upstream of or within, IGI with Hoxa11 (occurs in forelimb) PMID:12869760; IGI with Hoxa11 (occurs in hindlimb) PMID:12869760; IGI with Hoxc11 (occurs in forelimb) PMID:12869760; IGI with Hoxc11 (occurs in hindlimb) PMID:12869760 | involved in, IEA
- Hoxd9 (homeobox D9): acts upstream of or within, IGI with Hoxa9 (occurs in forelimb) PMID:8625797; IMP (occurs in humerus) PMID:8625797 | involved in, IBA
- Lrp4 (low density lipoprotein receptor-related protein 4): acts upstream of or within, IMP (occurs in limb) PMID:17119023
- Pbx1 (pre B cell leukemia homeobox 1): acts upstream of or within, IMP (occurs in shoulder) PMID:11566859; IMP (occurs in upper arm) PMID:11566859; IMP (occurs in hip) PMID:11566859; IMP (occurs in upper leg) PMID:11566859; 2 more
- Pbx2 (pre B cell leukemia homeobox 2): acts upstream of or within, IGI with Pbx1 (occurs in forelimb) PMID:16672333; IGI with Pbx1 (occurs in hindlimb) PMID:16672333
- Sp8 (trans-acting transcription factor 8): acts upstream of or within, IMP (occurs in limb) PMID:14597661
- Trp63 (transformation related protein 63): acts upstream of or within, IMP (occurs in limb) PMID:10227293

Further genes annotated to more specific terms (9):
- Fgf10 (fibroblast growth factor 10)
- Hes5 (hes family bHLH transcription factor 5)
- Irx1 (Iroquois homeobox 1)
- Irx2 (Iroquois homeobox 2)
- Irx3 (Iroquois related homeobox 3)
- Nodal (nodal growth differentiation factor)
- Osr1 (odd-skipped related transcription factor 1)
- Six3 (sine oculis-related homeobox 3)
- Wnt8a (WNT family member 8A)

Identifier: GO:0009954
Parent terms: is a regionalization
Child terms with annotated genes: proximal/distal axis specification (4); proximal/distal pattern formation involved in nephron development (5)
